TCF7L2 PANC1 HG19
Homo sapiens, ChEA3, ENCODE ChIP-seq library

Content: genes bound by the factor in one ENCODE ChIP-seq experiment

Putative targets (1849):
AAAS AARS1 AARS2 AATF ABCA11P ABCA17P ABCA5 ABCB6 ABCC4 ABCC5 ABHD10 ABHD2 ABLIM1 ABT1 ACAD8 ACAD9 ACBD5 ACCS ACER3 ACO1 ACOT8 ACOX3 ACP2 ACP6 ACSF3
ACSL3 ACTB ACTL6A ACTR8 ADAMTS15 ADAMTS6 ADAT1 ADCK5 ADGRE5 ADGRG6 ADPRS ADRB2 AFG2A AFG2B AGBL3 AGGF1 AGK AGO1 AHI1 AIFM1 AIMP2 AIP AKAP17A AKIRIN2 AKR1A1
AKR7A2 ALDH3A2 ALG10 ALG5 ALKBH1 ALKBH2 ALKBH3 ALKBH8 AMDHD1 AMER1 AMN1 ANAPC11 ANAPC2 ANGEL1 ANGEL2 ANKFY1 ANKMY2 ANKRA2 ANKRD34A ANKRD40 ANKRD49 ANKS3 ANO6 ANO8 AP1G1
AP2A2 AP2B1 AP2M1 AP4M1 AP5M1 APBB3 APC APCDD1 API5 APLF APLN APOOL AQR ARB2A ARF1 ARF4 ARFGEF2 ARFIP2 ARHGAP24 ARHGAP29 ARHGAP31 ARHGAP42 ARL2BP ARL4A ARL5A
ARL5B ARL6IP1 ARL6IP5 ARL8A ARL8B ARMC10 ARMC2 ARMC7 ARMC9 ARMCX5-GPRASP2 ARPC3 ARPP19 ARRDC2 ARSK ASAH1 ASAH2B ASB3 ASB8 ASCC1 ASF1A ASL ASNSD1 ASPH ATAD2 ATE1
ATF6 ATG14 ATG4A ATG4C ATG5 ATG9A ATIC ATL3 ATM ATN1 ATOX1 ATP10D ATP5F1E ATP5MG ATP6AP1 ATP6V0D1 ATP6V1D ATP7A ATP9B ATPAF2 ATRN ATRX ATXN2 AUP1 AURKB
AXDND1 AZIN1 B3GALNT1 B3GALT4 B3GAT3 B4GALNT1 B9D2 BACE1 BBX BCAR3 BCAS4 BCL2L13 BCL7A BCL9 BCL9L BDP1 BET1 BICDL3P BLCAP BLM BLMH BLOC1S5 BLOC1S5-TXNDC5 BLOC1S6 BLZF1
BMAL2 BMP2 BMP5 BMS1P4 BNIP2 BORCS5 BPGM BPNT1 BRAP BRCA1 BRIP1 BRIX1 BRMS1 BRWD1 BSCL2 BTF3 BTG1 BTRC BUB3 BUD13 BUD31 BYSL C1GALT1 C2CD5 CAB39L
CACYBP CALCB CALCOCO1 CALCOCO2 CAMTA2 CANX CAP1 CAPNS1 CAPRIN1 CARS1 CASP2 CASTOR1 CASZ1 CBX1 CCDC102B CCDC117 CCDC121 CCDC126 CCDC138 CCDC142 CCDC15 CCDC163 CCDC167 CCDC191 CCDC24
CCDC40 CCDC66 CCDC7 CCDC71L CCDC77 CCDC88A CCDC90B CCNA2 CCNB1 CCNC CCND1 CCNL2 CCNO CCT2 CCT3 CCT5 CD2BP2 CD320 CD47 CDC123 CDC20 CDC25C CDC27 CDC37L1 CDC42SE1
CDC50A CDCA7L CDCA8 CDH24 CDK11A CDK11B CDK13 CDK16 CDK5RAP1 CDK7 CDKL2 CDKL3 CDKN3 CEBPA CENATAC CENPE CENPH CENPK CENPW CEP120 CEP131 CEP135 CEP152 CEP19 CEP44
CEP68 CEP83 CERS6 CERT1 CFAP57 CFAP65 CFAP97 CFL1 CGAS CGB1 CGRRF1 CHCHD2 CHD6 CHD8 CHMP1B CHMP6 CHP1 CHST11 CHSY1 CIAO1 CIAO3 CILK1 CIRSR CISD1 CKAP4
CKAP5 CKB CKS1B CLASP1 CLCC1 CLCN2 CLCN5 CLCN6 CLCN7 CLDN3 CLDND1 CLGN CLIC4 CLINT1 CLK1 CLNS1A CLPB CLTA CLUHP3 CMC1 CNKSR3 CNN3 CNOT2 CNOT6 COASY
COG3 COG8 COIL COL4A2 COPS2 COPS7A COPS7B COQ4 COX11 COX16 COX7A2 COX7B COX8A CP CPAP CPD CPE CPEB3 CPNE1 CPSF7 CRBN CREB3L4 CRLS1 CRY1 CS
CSGALNACT2 CSMD3 CSNK1G3 CSPP1 CSRNP2 CTNNB1 CTTNBP2NL CTU2 CUL4A CUL7 CUL9 CWC15 CWC25 CWF19L1 CYB5B CYB5D1 CYB5D2 DBNL DCAF10 DCAF11 DCAF7 DCDC1 DCLK2 DCP1A DCTN1
DCTN2 DCTPP1 DCUN1D5 DDA1 DDAH2 DDIT3 DDOST DDX10 DDX18 DDX19B DDX24 DDX27 DDX46 DDX47 DDX51 DDX54 DELE1 DEPDC1B DEPDC7 DEPTOR DERL1 DFFA DGUOK DHDDS DHRS13
DHX33 DHX35 DHX57 DHX8 DIS3L2 DLD DMAC2L DMAP1 DNAAF11 DNAAF5 DNAH10 DNAH14 DNAJA3 DNAJB9 DNAJC19 DNAJC2 DNAJC24 DNAL1 DNM1L DNMT1 DOP1A DPAGT1 DPF3 DPH5 DPM3
DPP8 DR1 DRG2 DROSHA DSTYK DTWD1 DTX3L DTYMK DUS1L DUS2 DUSP10 DUSP12 DUSP19 DVL2 DXO DYNC2H1 DYNLT2 DYNLT2B DYNLT3 DZANK1 DZIP3 E2F3 E2F6 E4F1 EAF2
EARS2 EBLN3P EBP ECD ECH1 ECHDC1 EED EEF1A1 EEF1G EEPD1 EFCAB7 EFHC1 EFR3A EGR4 EI24 EIF1B EIF1B-AS1 EIF2A EIF2B3 EIF3K EIF4A1 EIF4A2 EIF4A3 EIF5 EIF5A2
EIF6 EIPR1 ELAC2 ELL3 ELMO2 ELP4 EMB EMC1 EMD ENGASE ENOX2 ENPP4 ENTPD5 ENTPD7 EP400 EPC1 EPHA2 ERAL1 ERAP2 ERCC4 ERCC6 ERGIC1 ERLEC1 ERLIN1 ERV3-1
ESD ESX1 ETAA1 ETV1 ETV4 EXD2 EXO5 EXOC2 EXOC5 EXOSC10 EXOSC4 EXOSC6 F2RL1 FABP5 FADD FAF1 FAM110A FAM149B1 FAM168B FAM174A FAM234A FAM24B FAM43A FANCF FASTKD2
FAT1 FAU FBXL13 FBXO21 FBXO22 FBXO24 FBXO28 FBXO32 FBXO36 FBXO38 FBXW11 FBXW2 FDPS FEM1B FGD6 FGF9 FH FITM2 FKBP14 FKBP3 FLAD1 FNIP1 FNTB FOS FOXO3
FRA10AC1 FRG1 FSIP1 FUCA1 FYN FYRD1 FZD7 FZD9 G2E3 G6PD GAA GABPA GABPB2 GADD45B GAK GAL3ST4 GALE GALK2 GAN GAR1 GART GATC GBA1 GCA GCC1
GCNT2 GDPD1 GEMIN2 GEMIN7 GET1 GIMAP2 GIN1 GINS3 GK5 GLA GLUD2 GMPS GNAL GNPDA1 GNPTG GNRHR2 GOLIM4 GOLM1 GOLPH3 GORAB GORASP1 GPALPP1 GPATCH2 GPCPD1 GPR108
GPR63 GPS2 GPSM2 GPX3 GRIK4 GRPEL2 GSTA4 GTF2B GTF2E1 GTF2F1 GTF2H1 GTF2IRD1 GTF3C3 GTPBP10 GTPBP4 GTSE1 GUF1 GUSBP1 GXYLT1 GYG1 H1-10 H1-10-AS1 H1-2 H1-4 H1-5
H2AC17 H2AJ H2AX H2AZ2 H3-3B H3C11 H4C2 HABP4 HACE1 HAND2 HAP1 HAPLN3 HASPIN HAX1 HCFC1R1 HCFC2 HDAC2 HEBP2 HECA HECTD2 HELB HEMK1 HERPUD2 HES4 HES6
HIBADH HIF1AN HIGD1A HINFP HIRIP3 HLA-H HLTF HM13 HMGB2 HMGXB3 HMGXB4 HNMT HNRNPA0 HNRNPA1 HNRNPA1L2 HNRNPA1P10 HNRNPD HNRNPH1 HNRNPH3 HNRNPM HOMER1 HOTAIRM1 HOXA11 HOXB3 HOXC4
HOXC5 HOXC6 HOXC9 HPS4 HRCT1 HSCB HSD17B10 HSF2BP HSPA13 HSPA8 HSPB1 HSPH1 HTR7 HUS1 HYKK ICE2 IDH2 IER3 IFI35 IFI6 IFIH1 IFT122 IFT20 IFT38 IFT46
IFT56 IFT57 IFT70A IK IL17RB IL6ST ILK IMMP2L IMP3 IMPACT ING1 INO80B INO80B-WBP1 INTS10 INTS7 IPO11 IPO8 IPPK IRAK1 IRAK4 IRF7 ITGB3BP ITGB8 ITPA ITPK1
ITPRIP JADE1 JADE2 JMJD8 JMY JPT2 JPX JRK JUNB KANSL3 KAZALD1 KBTBD4 KBTBD6 KCNAB2 KCNJ6 KCTD11 KCTD18 KDELR2 KDM1A KDM2B KDM4D KDM5C KHDC1 KHDRBS1 KIAA0753
KIAA0825 KIAA1143 KIAA1191 KIAA1586 KIF11 KIF15 KIF23 KIF2A KIF2C KLC2 KLF10 KLF6 KLHL20 KLHL41 KLHL7 KPNA4 KRAS KRR1 KRT10-AS1 KTN1-AS1 KXD1 KYAT3 LAGE3 LAMP1 LAMTOR2
LARS1 LARS2 LATS2 LCMT2 LDHA LDHB LDLR LGMN LGR4 LINC00313 LIPH LIPT1 LITATS1 LLPH LMAN2 LMAN2L LMBR1L LMO4 LOH12CR2 LONP1 LONP2 LPXN LRCH3 LRRC14 LRRC59
LRRC61 LRRC73 LRRC8B LRRC8C-DT LRRTM3 LSG1 LTN1 LUC7L3 LYSMD1 MAF1 MAGED1 MAGOH MAML3 MAN1B1 MANBAL MANEAL MAP3K1 MAP3K11 MAP3K13 MAP4K3 MAPK6 MARCHF5 MARCHF7 MARS1 MAT2A
MAU2 MB21D2 MBLAC2 MBNL2 MBTPS2 MCCC1 MCM2 MCM6 MCM8 MCOLN1 MCRIP2 MCRS1 MDH1 MDH1B MDH2 MDN1 MECR MED1 MED15 MED18 MED23 MED30 MED8 MEIS2 METAP2
METTL1 METTL14 METTL15 METTL16 METTL9 MFAP3 MFN1 MFSD11 MGAT4B MICAL1 MIF MIF4GD MILIP MIMS1 MIOS MIR1538 MIR1539 MIR193B MIR2277 MIR3184 MIR3615 MIR3655 MIR3917 MIR3939 MIR4453HG
MIR4462 MIR4505 MIR4515 MIR4741 MIR4785 MIR4787 MIR636 MIR718 MIR9-2 MIRLET7BHG MIS18BP1 MIX23 MIXL1 MKRN2 MLF1 MLLT11 MMAA MMAB MMACHC MMADHC MNS1 MNX1 MOB3A MOB4 MOK
MON2 MORC3 MORC4 MPST MPZL1 MRFAP1 MRPL10 MRPL12 MRPL17 MRPL22 MRPL3 MRPL35 MRPL38 MRPL44 MRPL45P2 MRPL46 MRPL47 MRPL51 MRPL55 MRPL9 MRPS11 MRPS12 MRPS17 MRPS18A MRPS18C
MRPS21 MRPS24 MRPS26 MRPS27 MRPS28 MRPS30 MRPS31 MRPS33 MRTO4 MSANTD4 MSH2 MSL3B MSN MT1A MT1X MT2A MTERF1 MTF1 MTFR1 MTFR2 MTHFD2 MTHFR MTHFS MTIF2 MTIF3
MTMR6 MTREX MUS81 MYADM MYBL1 MYH9 MYO18A MYOF MYSM1 MZT1 N4BP3 NAA20 NAA38 NABP2 NAGPA NAPA NAPG NARS2 NAXD NBL1 NBR2 NCAM1 NCAPG2 NCBP2 NCK1
NCOA3 NCOA4 NDST4 NDUFA1 NDUFA10 NDUFA12 NDUFA13 NDUFA2 NDUFA6 NDUFAB1 NDUFAF2 NDUFB10 NDUFB6 NDUFB8 NDUFS1 NDUFS3 NDUFS4 NDUFV1 NECAP1 NEK9 NF1 NGRN NHERF1 NHLRC2 NHP2
NIPAL3 NKAP NKIRAS2 NLE1 NME7 NMT1 NOC3L NOC4L NOD1 NOL11 NOL8 NOLC1 NOM1 NOP10 NOP2 NOP56 NOP58 NOTCH2NLA NPC1 NPLOC4 NPM1 NPM3 NPY1R NR1H2 NR2F1-AS1
NRBF2 NRG2 NRP2 NSDHL NSG2 NSL1 NSMCE1 NSUN3 NSUN5 NSUN6 NUBP1 NUBPL NUDT17 NUDT19 NUDT22 NUFIP1 NUP133 NUP155 NUP205 NUP214 NUP85 NUP98 OAF OAT ODC1
OGG1 OIP5 OPA1 ORC5 OS9 OSBP OST4 OTUD6B OTUD7B OTULIN OXA1L OXR1 P4HTM PAAF1 PABIR1 PABIR2 PABPC4 PACRGL PAF1 PAN2 PAPSS2 PARK7 PARP1 PARVA PCCA
PCDHAC2 PCDHB2 PCDHGB2 PCF11 PCID2 PDCD10 PDCD2 PDCD7 PDCL PDE5A PDE8A PDF PDHB PDIA4 PDS5A PDXDC1 PDXP PELP1 PEMT PET117 PEX12 PEX3 PEX6 PFDN5 PFKFB2
PGAP2 PGBD4 PGGT1B PGRMC1 PGS1 PHF21A PI4KA PIAS2 PIBF1 PICK1 PIERCE2 PIGG PIGK PIGT PIGU PIH1D1 PIM2 PIM3 PIN4 PJVK PKIG PLAAT3 PLD1 PLEKHA8P1 PLEKHM3
PLK1 PLS1 PLXNB3 PM20D1 PMM2 PNPT1 POC1A POFUT3 POLD1 POLDIP2 POLE2 POLQ POLR1F POLR2B POLR2C POLR2J4 POLR2K POLR2M POLRMT POP5 POP7 POT1 POU2F3 PPA2 PPFIBP1
PPIA PPIC PPID PPIF PPIG PPP1R12B PPP1R37 PPP1R7 PPP1R8 PPP1R9A PPP6C PRCD PRDM1 PRDM10 PRDM4 PRDX2 PRECSIT PRKAB1 PRKAG1 PRKAG2 PRKCSH PRKRIP1 PRMT3 PRNP PROSER1
PRPF18 PRPF3 PRPF40A PRPF6 PRPF8 PRPSAP1 PRR14L PSEN1 PSMA2 PSMA4 PSMA6 PSMB6 PSMB7 PSMC4 PSMC5 PSMD10 PSMD11 PSMD6 PSMD9 PSMG3 PSMG3-AS1 PSPC1 PTCD1 PTMA PTPN1
PTRH2 PTRHD1 PTTG1 PUM1 PURA PUS7 PVR PWP1 PYM1 QRSL1 RAB11A RAB23 RAB29 RAB34 RAB8A RACGAP1 RAD1 RAD21 RAD50 RAD52 RAD54B RAD9B RAF1 RALA RANBP10
RANBP2 RARA RARS1 RARS2 RASSF5 RB1CC1 RBBP8 RBKS RBM12 RBM18 RBM28 RBM3 RBM33 RBM34 RBM39 RBM4 RBMX RBMX2 RBMXL1 RCE1 RCN2 RER1 RERG RETREG3 RFC1
RFC3 RFC4 RFC5 RFWD3 RGP1 RGS9BP RHEBL1 RHOBTB3 RIBC2 RIF1 RIOK1 RIPK2 RLF RLIM RMDN3 RNASEK RND1 RND3 RNF113A RNF115 RNF130 RNF149 RNF166 RNF169 RNF180
RNF20 RNF216 RNGTT RNU12 ROMO1 RPL10A RPL11 RPL22 RPL22L1 RPL23A RPL24 RPL26 RPL26L1 RPL29 RPL30 RPL34 RPL35 RPL36 RPL36AL RPL37A RPL38 RPL41 RPLP0 RPN1 RPN2
RPRD1B RPS14 RPS15 RPS16 RPS19 RPS20 RPS23 RPS24 RPS29 RPS3 RPS4X RPS6KB1 RPS6KC1 RPS9 RPSA2 RRAGA RRM1 RRN3 RRP12 RRP1B RRP8 RRS1 RSBN1 RSF1 RSL1D1
RSL24D1 RSRC1 RSRC2 RTCA RTN3 RTN4IP1 RWDD1 S100A10 S100A13 S100PBP SAAL1 SAC3D1 SACK1D SACK1G SAFB SAMD12 SAMD15 SAP18 SAP30BP SAP30L SAR1B SASH1 SASS6 SAT1 SAXO2
SCAMP5 SCAP SCLT1 SCML2 SCNM1 SCO1 SCRN3 SDAD1 SDCBP SDHAP1 SDHC SDHD SEC14L1 SEC22A SEC23B SEC23IP SEC24A SELENOK SELENOP SELENOT SEMA3A SENP2 SENP5 SEPHS2 SEPTIN11
SEPTIN7P2 SERBP1 SERINC3 SETDB1 SF3A3 SF3B5 SFI1 SFPQ SGF29 SGO2 SGPL1 SH2D5 SH3GLB1 SIGMAR1 SIL1 SIPA1L3 SIRT6 SIX1 SKAP2 SKIC3 SLAIN2 SLC11A2 SLC16A3 SLC25A16 SLC25A21
SLC25A27 SLC25A3 SLC25A40 SLC25A44 SLC25A5-AS1 SLC26A2 SLC30A2 SLC36A1 SLC37A3 SLC38A9 SLC3A2 SLC45A4 SLC4A2 SLC60A2 SLC61A1 SLC71A1 SLF1 SLIRP SMAD5 SMARCA5 SMARCE1 SMG8 SMIM11 SMIM26 SMPD2
SMPD3 SMU1 SMYD5 SNAPC2 SNAPC3 SNAR-G1 SNHG12 SNHG15 SNHG20 SNIP1 SNORD104 SNORD31 SNORD74 SNRNP200 SNRNP27 SNRNP35 SNRPB2 SNRPE SNU13 SNX14 SNX18 SNX24 SNX5 SNX9 SOCS3
SOX5 SP100 SPAG5 SPAG5-AS1 SPAG8 SPC25 SPCS1 SPCS3 SPR SPRY1 SPRYD4 SQLE SQOR SRCIN1 SREK1 SRFBP1 SRGAP3 SRP14 SRP19 SRRD SRSF1 SRSF3 SRSF4 SSBP1 SSBP4
SSNA1 SSR1 SSU72 STAG3L4 STAM STAMBPL1 STARD4 STAT1 STK36 STK38L STMN1 STOML1 STOML2 STX16 STX16-NPEPL1 STX5 STX6 STX8 STYXL1 SUGT1 SUN2 SUPT16H SUPT7L SURF4 SWI5
SWT1 SYBU SYDE2 SYF2 SYN1 SYNCRIP SYTL2 TACO1 TADA3 TAF11 TAF13 TAF1D TAF2 TAF7 TAMM41 TANC1 TARBP1 TASOR2 TATDN2 TATDN3 TAX1BP3 TBC1D12 TBC1D15 TBC1D22A TBC1D22B
TBCCD1 TBCEL TBPL1 TCEA1 TCEANC2 TCERG1 TCF7 TCHP TCP11L1 TDP1 TDP2 TDRD3 TEAD1 TEC TEFM TEP1 TERC TFCP2 TFDP2 TGDS TGFB2 TGFBR1 THADA THAP1 THAP5
THOC1 THOC2 THRAP3 THSD1P1 THUMPD1 TIAL1 TIFA TIMM10 TIMM10B TIMM13 TIMM17A TIMM22 TIMM8B TIMMDC1 TIPRL TLN1 TM4SF18 TM7SF2 TM9SF2 TMC7 TMCO1 TMED4 TMEM101 TMEM126B TMEM129
TMEM135 TMEM14B TMEM14C TMEM150A TMEM167A TMEM170A TMEM175 TMEM183A TMEM183BP TMEM198 TMEM209 TMEM214 TMEM223 TMEM33 TMEM45A TMEM62 TMEM79 TMEM94 TMEM97 TMSB10 TMSB4X TMX4 TNFAIP1 TNFRSF1A TNFSF9
TNKS2 TNPO1 TNPO2 TOB2 TOGARAM1 TOM1L1 TOMM20 TOMM22 TOMM34 TOMM40L TOMM70 TOR1AIP1 TOX4 TP53INP1 TP53RK TPCN1 TPD52 TPD52L1 TPD52L2 TPK1 TRA2A TRAK2 TRAM1 TRAPPC12 TRAPPC3
TRAPPC4 TREX1 TRIAP1 TRIB1 TRIM14 TRIM33 TRIM59 TRIM68 TRIP4 TRIT1 TRMT1 TRMT10C TRMT11 TRMT112 TRMT1L TRMT2A TRMT6 TRMT61B TRPS1 TRPT1 TRUB2 TSC1 TSFM TSKU TSPYL5
TTC1 TTC21A TTC33 TTC4 TTF1 TTLL5 TUBE1 TUBG1 TUBGCP5 TUFM TUT1 TXLNA TXNDC11 TXNDC17 TXNRD1 U2SURP UBA1 UBALD1 UBASH3B UBE2A UBE2D1 UBE2E3 UBE2F UBE2F-SCLY UBE2J1
UBE2L6 UBE2Q2P1 UBE2W UBE3B UBR3 UBXN1 UCHL5 UCKL1 UEVLD UFL1 UFSP2 UGGT2 ULK1 ULK3 UMPS UNC50 UQCRB UQCRQ URB1 URB2 UROD USP25 USP30 USP35 USP4
USP45 UTP11 UTP15 UXT VAC14 VAMP4 VASP VBP1 VCPKMT VGF VMA12 VMP1 VPS13C VPS37D VPS45 VPS72 VRK1 VTA1 VTI1A WARS1 WASHC5 WBP4 WDFY1 WDR17 WDR18
WDR19 WDR25 WDR35 WDR36 WDR43 WDR7 WDR76 WNT11 WRAP73 WRNIP1 WWTR1-AS1 XPOT XRCC4 XRCC5 XYLB YAE1 YEATS4 YIPF3 YIPF5 YTHDC1 YTHDC2 YWHAQ YWHAZ ZBED11 ZBTB20
ZBTB6 ZC3H10 ZC3H13 ZC3HC1 ZCCHC8 ZDHHC13 ZDHHC16 ZFAT ZFC3H1 ZFP2 ZKSCAN5 ZKSCAN8 ZMAT1 ZMAT2 ZMAT3 ZMYM1 ZMYND12 ZNF107 ZNF138 ZNF142 ZNF148 ZNF180 ZNF182 ZNF211 ZNF212
ZNF227 ZNF239 ZNF24 ZNF254 ZNF256 ZNF264 ZNF273 ZNF286A ZNF3 ZNF302 ZNF317 ZNF331 ZNF335 ZNF33A ZNF341 ZNF345 ZNF350 ZNF354A ZNF365 ZNF419 ZNF426 ZNF429 ZNF43 ZNF430 ZNF431
ZNF438 ZNF440 ZNF443 ZNF451 ZNF461 ZNF490 ZNF548 ZNF552 ZNF561 ZNF566 ZNF568 ZNF576 ZNF585A ZNF586 ZNF589 ZNF593 ZNF599 ZNF621 ZNF638 ZNF649 ZNF674 ZNF681 ZNF682 ZNF695 ZNF708
ZNF726 ZNF749 ZNF767P ZNF771 ZNF773 ZNF777 ZNF780B ZNF791 ZNF799 ZNF8 ZNF823 ZNF837 ZNF85 ZNF91 ZNHIT6 ZNRF3 ZRANB2 ZSCAN2 ZSCAN23 ZSCAN9 ZW10 ZWILCH ZWINT ZZZ3
